Organism: Rattus norvegicus
Source: MSigDB C2, Enrichment Map gene sets
Note: members projected from human orthologs

Genes (18):
- Inppl1 (inositol polyphosphate phosphatase-like 1)
- Vav2 (vav guanine nucleotide exchange factor 2)
- Pak1 (p21 (RAC1) activated kinase 1)
- Pik3r1 (phosphoinositide-3-kinase regulatory subunit 1)
- Arhgap35 (Rho GTPase activating protein 35)
- Efna1 (ephrin A1)
- Cbl (Cbl proto-oncogene)
- Src (SRC proto-oncogene, non-receptor tyrosine kinase)
- Shc1 (SHC adaptor protein 1)
- Epha2 (Eph receptor A2)
- Rhoa (ras homolog family member A)
- Ptk2 (protein tyrosine kinase 2)
- Acp1 (acid phosphatase 1)
- Vav3 (vav guanine nucleotide exchange factor 3)
- Tiam1 (TIAM Rac1 associated GEF 1)
- Grb2 (growth factor receptor bound protein 2)
- Bcar1 (BCAR1 scaffold protein, Cas family member)
- Rac1 (Rac family small GTPase 1)

Pathway: PID_EPHA2_FWD_PATHWAY
